Organism: Homo sapiens
Source: Harmonizome dataset GO Cellular Component Annotations 2025
Set type: cellular component
Association: gene-cellular component associations from curated gene annotations
Measurement: association by literature curation

Genes (68):
ATP2B1 ATP6V1G1 ATP6V1G2 ATP6V1G3 BORCS5 CLCN3 CLTA CLTB DTNBP1 DYSF FER1L5 GABRA2 ICA1 KIF1B MCTP1 MCTP2 MYOF OTOF PHAF1 PTPRN2 PTPRS RAB26 RAB3A RAB3B RAB5A
RPH3A SEMA4C SLC17A6 SLC17A7 SLC17A8 SLC18A1 SLC18A2 SLC18B1 SLC32A1 SLC35D3 SLC35F1 SLC35G2 SLC5A7 STX10 STX12 STX6 SV2A SV2B SV2C SYN1 SYN2 SYN3 SYNDIG1 SYNGR1 SYNGR2
SYNGR3 SYNGR4 SYNPR SYP SYPL1 SYPL2 SYT1 SYT13 SYT2 SYT4 SYT5 SYT8 TMEM163 UNC13A UNC13B UNC13C VAMP1 VAMP2

Gene set: exocytic vesicle membrane
Link: http://amigo.geneontology.org/amigo/term/GO:0099501
